Gene set: ARTICAINE HYDROCHLORIDE
Species: Homo sapiens
Database: Harmonizome dataset DGIdb Drug Targets 2026
Link: https://dgidb.org/results?searchType=drug&searchTerms=ARTICAINE HYDROCHLORIDE
Set type: drug
Association: protein-drug associations by data aggregation and curation
Measurement: association by data aggregation

Genes (11):
G6PD SCN7A SCN11A SCN3A SCN2A SCN4A SCN8A SCN1A SCN10A SCN9A SCN5A
